GABPA (GA binding protein transcription factor subunit alpha)
Homo sapiens, ChEA3 tissue library, cervix

Content: genes co-expressed with the factor in samples of this tissue

Co-expressed genes (300):
ZNF443, ZMYND11, CUL5, YES1, ZNF627, DESI2, ZNF420, SEPTIN2, ZNF436, GNG12, KIFAP3, CFAP97, ZBTB1, CEP170, TRAM1, KLHL5, ZNF260, BBS12, ZBTB41, PPP4R2, AGGF1, KIF5B, AP3S1, RAB6A, SGMS2,
LCA5, BBS7, USO1, LEPR, FIG4, ST13, ARL1, DYRK3, OCIAD1, KYAT3, API5, ZNF823, STX2, TOPORS, RAB18, MIB1, RCBTB1, ADSS2, SSX2IP, ZNF354A, PRIMPOL, ZNF184, CRYBG3, UBE2Q2, VAMP4,
KATNAL1, RWDD4, TMEM263, BBS10, RAD17, ZNF25, TMEM64, ZNF658, RPL23AP7, HDHD2, PTMA, TCAF1, TBCEL, ZMYM4, TMED2, SPAST, HEBP2, URI1, SPTLC1, PPP1R12A, PIK3CA, ZNF879, SLC25A46, TMX3, CAMSAP2,
GET1, OXR1, NFYB, CDC50A, DPY19L4, MAP4K5, NCBP2, IMPACT, RDH14, CSDE1, SCYL2, RAB28, COG6, HMGN4, PTPRA, UBTD2, CTD-2623N2.3, SEC23A, ZNF606, RAP2A, EPS15, MAP9, CGGBP1, VN1R83P, ARL2BP,
FBXO28, CCDC112, ITGB1, C10orf88, CTD-2331H12.5, C2orf69, WWTR1, LYSMD3, UFL1, IL6ST, CYYR1, PPM1B, MME, ZNF132, FBXO11, GOPC, SMAD5, EHBP1, REXO2, UACA, SOS1, RNF38, RSL24D1P11, ZNF730, C4orf46,
EHD3, POLR2B, SPIN1, TWF1, ZFP91, RYK, RNF2, NUS1, SOCS6, HS2ST1, SEC24B, CSNK1G3, SP3, ANKRA2, MMD, SMARCAD1, FAM20B, ARL5A, BIVM-ERCC5, NUDT21, RAB11FIP2, WDR26, EXOC5, NRIP1, ZNF354C,
AIDA, TRIM60P18, ZNF287, TRPC1, L3MBTL3, SMARCA5, JRKL, SOCS5, PTPN21, AKIRIN1, SRPX, TMEM184C, MSRB3, RAB27B, RASA1, ZNF146, STRN, ADH5, ZSCAN23, FEM1B, TMEM117, LHFPL6, RAB4A, MMUT, MMP16,
EFCAB7, WASF3, PIGN, CPNE3, TRAPPC6B, CCDC8, CPOX, SRPK2, DSTN, MANEA, ZNF112, SH3BGRL2, CMPK1, IL17D, RALGPS2, SYT1, TWSG1, EVC2, PRKAR1A, CCNY, TOP2B, ARL6, EIF3E, GNAI1, CLIC4,
BRMS1L, RMDN2, ACBD3, RAB23, PTPN9, RPRD1A, SERTAD4, ZNF189, ZNF491, FAM8A1, MINDY3, UBE2E3, TMX4, RAG1, ZNF254, USP30, PCDHGB5, PCNP, TYW3, ANKIB1, TM9SF3, DSTNP1, KRAS, TRUB1, ELK3,
NUDT11, CDK19, EDNRA, NEDD1, ZNF625-ZNF20, GPR176, SH3GLB1, LPGAT1, DYRK2, FRS2, ZNF214, COPS8, TMED7, ZNF799, SNX18, MMGT1, ABC14-864958H18.2, TRAM1L1, SUCO, LNPK, HERC3, MAP3K7, MICU2, GPR161, PJA1,
SLC44A1, RGS7, TULP3, CCIN, KAT14, SMAD4, RNF146, GOLGA5, BPNT2, BMS1P10, SLK, PCDHGA7, PPM1A, MARCHF5, NCKAP1, ZNF845, MAN1A2, AK3P3, FNBP1L, UBA3, ZNF32, DCAF6, GDI2, FBXW11, EPB41L5,
ARPP19, DKK3, MYO5A, PGM3, EIF4EBP2, PPP3CB, CD109, C18orf54, ALKBH8, LRCH1, C5orf24, REEP3, RNF11, YAP1, RNF14, HMGB1P31, ERLEC1, TTC3, PCDHGC3, ZNF256, MAGEE1, GNPNAT1, IFT70A, YWHAQ, SLFN5
